Gene group: MicroRNA MIR95 family
Species: Homo sapiens
Database: HGNC gene groups
Identifier: HGNC group 1767
Parent terms: subgroup of MicroRNAs (MIR)

Members (4):
MIR545, MIR95, MIR421, MIR1264
